Organism: Homo sapiens
Source: Harmonizome dataset MotifMap Predicted Transcription Factor Targets
Set type: transcription factor
Association: target gene-transcription factor associations predicted using known transcription factor binding site motifs
Measurement: association by computational motif search

Genes (18):
ACACB APOC3 BANF2 CDH11 CHKB CREB3L3 EEF1AKMT3 EML2 ESRRA ETFDH FHDC1 FOXS1 GBF1 MIR1-2 PDZK1 RREB1 SLC25A34 SYT14

Gene list: PPAR
peroxisome proliferator-activated receptor alpha. Peroxisome proliferators include hypolipidemic drugs, herbicides, leukotriene antagonists, and plasticizers; this term arises because they induce an increase in the size and number of peroxisomes. Peroxisomes are subcellular organelles found in plants and animals that contain enzymes for respiration and for cholesterol and lipid metabolism. The action of peroxisome proliferators is thought to be mediated via specific receptors, called PPARs, which belong to the steroid hormone receptor superfamily. PPARs affect the expression of target genes involved in cell proliferation, cell differentiation and in immune and inflammation responses. Three closely related subtypes (alpha, beta/delta, and gamma) have been identified. This gene encodes the subtype PPAR-alpha, which is a nuclear transcription factor. Multiple alternatively spliced transcript variants have been described for this gene, although the full-length nature of only two has been determined. [provided by RefSeq, Jul 2008] (NCBI Entrez Gene Database, 5465)
